ENFORTUMAB VEDOTIN-EJFV
Homo sapiens, DGIdb

Targets (16):
- NECTIN4 (nectin cell adhesion molecule 4): antibody, binder; CIViC, ChEMBL, FDA, GuideToPharmacology, PharmGKB
- TUBA1A (tubulin alpha 1a): inhibitor; ChEMBL
- TUBA1B (tubulin alpha 1b): inhibitor; ChEMBL
- TUBA1C (tubulin alpha 1c): inhibitor; ChEMBL
- TUBA3C (tubulin alpha 3c): inhibitor; ChEMBL
- TUBA3E (tubulin alpha 3e): inhibitor; ChEMBL
- TUBA4A (tubulin alpha 4a): inhibitor; ChEMBL
- TUBB (tubulin beta class I): inhibitor; ChEMBL
- TUBB1 (tubulin beta 1 class VI): inhibitor; ChEMBL
- TUBB2A (tubulin beta 2A class IIa): inhibitor; ChEMBL
- TUBB2B (tubulin beta 2B class IIb): inhibitor; ChEMBL
- TUBB3 (tubulin beta 3 class III): inhibitor; ChEMBL
- TUBB4A (tubulin beta 4A class IVa): inhibitor; ChEMBL
- TUBB4B (tubulin beta 4B class IVb): inhibitor; ChEMBL
- TUBB6 (tubulin beta 6 class V): inhibitor; ChEMBL
- TUBB8 (tubulin beta 8 class VIII): inhibitor; ChEMBL
